Delta cell:Pancreas
Homo sapiens, Enrichr library CellMarker Augmented 2021

Set type: marker genes of a cell type
Resource: http://biocc.hrbmu.edu.cn/CellMarker/

Genes (18):
AATF, BHLHE41, EHF, ERBB4, ETV1, FRZB, GABRG2, ISL1, LCORL, LEPROT, PCSK1, PDLIM4, POU3F1, PRG4, PSIP1, RBP4, RGS2, SST
